Organism: Caenorhabditis elegans
Source: WormEnrichr library GO Biological Process 2018
Set type: genes annotated to a Gene Ontology biological process

Genes (16):
- aldo-1 (Fructose-bisphosphate aldolase 1)
- atgp-1 (Aamy domain-containing protein;alpha-glucosidase)
- atgp-2 (Glycosyl hydrolase family 13 catalytic domain-containing protein)
- F09E5.3 (Putative deoxyribose-phosphate aldolase)
- gpd-1 (Glyceraldehyde-3-phosphate dehydrogenase 1)
- gpd-2 (Glyceraldehyde-3-phosphate dehydrogenase 2)
- gpd-3 (Glyceraldehyde-3-phosphate dehydrogenase 3)
- gpd-4 (Glyceraldehyde-3-phosphate dehydrogenase 4)
- gpi-1 (Glucose-6-phosphate isomerase)
- hxk-1 (Phosphotransferase)
- hxk-2 (Phosphotransferase)
- hxk-3 (Phosphotransferase)
- pgk-1 (putative phosphoglycerate kinase)
- pyk-1 (Pyruvate kinase)
- pyk-2 (Pyruvate kinase)
- tpi-1 (Triosephosphate isomerase)

Gene list: carbohydrate catabolic process (GO:0016052)
